Organism: Homo sapiens
Source: miEAA, GO Annotations indirect mature

microRNAs (59):
- hsa-miR-186-3p
- hsa-miR-4468
- hsa-miR-6885-5p
- hsa-miR-8059
- hsa-miR-6789-5p
- hsa-miR-4723-5p
- hsa-miR-6782-5p
- hsa-miR-92a-2-5p
- hsa-miR-5698
- hsa-miR-6803-5p
- hsa-miR-26b-5p
- hsa-miR-2467-3p
- hsa-miR-1287-5p
- hsa-miR-4665-5p
- hsa-miR-151b
- hsa-miR-222-3p
- hsa-miR-6780b-5p
- hsa-miR-1233-3p
- hsa-miR-6828-5p
- hsa-miR-3131
- hsa-miR-6766-5p
- hsa-miR-1275
- hsa-miR-6824-5p
- hsa-miR-611
- hsa-miR-6769b-5p
- hsa-miR-6077
- hsa-miR-2278
- hsa-miR-8485
- hsa-miR-505-5p
- hsa-miR-151a-5p
- hsa-miR-541-3p
- hsa-miR-4447
- hsa-miR-4687-5p
- hsa-miR-6847-5p
- hsa-miR-7111-5p
- hsa-miR-1292-5p
- hsa-miR-608
- hsa-miR-6756-5p
- hsa-miR-4278
- hsa-miR-654-5p
- hsa-miR-6887-5p
- hsa-miR-3135b
- hsa-miR-4472
- hsa-miR-6501-3p
- hsa-miR-5010-5p
- hsa-miR-625-5p
- hsa-miR-7109-5p
- hsa-miR-4651
- hsa-miR-6795-5p
- hsa-miR-328-5p
- hsa-miR-6769a-5p
- hsa-miR-6870-5p
- hsa-miR-298
- hsa-miR-4471
- hsa-miR-4725-3p
- hsa-miR-3605-5p
- hsa-miR-4525
- hsa-miR-4271
- hsa-miR-34a-5p

microRNA set: Rab protein signal transduction (GO:0032482)
